Organism: Mus musculus
Source: Alliance of Genome Resources curated wild-type expression
Aspect: anatomical structure

Genes expressed here (13):
- Tfap2b (transcription factor AP-2 beta): (TS23, RNA in situ)
- Etv4 (ets variant 4): (TS23, RNA in situ)
- Gm3134 (predicted gene 3134): (TS23, RNA in situ)
- Ccdc86 (coiled-coil domain containing 86): (TS23, RNA in situ)
- Bach2 (BTB and CNC homology, basic leucine zipper transcription factor 2): (TS23, RNA in situ)
- Sall1 (spalt like transcription factor 1): (TS23, RNA in situ)
- Pou3f3 (POU domain, class 3, transcription factor 3): (TS23, RNA in situ)
- Emx2 (empty spiracles homeobox 2): (TS23, RNA in situ)
- Pax8 (paired box 8): (TS23, RNA in situ)
- Gpr176 (G protein-coupled receptor 176): (TS23, RNA in situ)
- Lhx1 (LIM homeobox protein 1): (TS23, RNA in situ)
- Hnf1b (HNF1 homeobox B): (TS23, RNA in situ)
- Dusp6 (dual specificity phosphatase 6): (TS23, RNA in situ)

Structure: renal connecting segment of comma-shaped body
Identifier: EMAPA:31546
Parent terms: part of comma-shaped body
